# regulation of monooxygenase activity

Organism: Homo sapiens
Source: Harmonizome dataset GO Biological Process Annotations 2023
Set type: biological process
Association: gene-biological process associations from curated gene annotations
Measurement: association by literature curation

Any process that modulates the activity of a monooxygenase. (Gene Ontology, GO_0032768)

Genes (13):
- CYP27B1 (cytochrome P450 family 27 subfamily B member 1)
- DDAH1 (dimethylarginine dimethylaminohydrolase 1)
- DDAH2 (DDAH family member 2, ADMA-independent)
- EGFR (epidermal growth factor receptor)
- GDNF (glial cell derived neurotrophic factor)
- HM13 (histocompatibility minor 13)
- IL1A (interleukin 1 alpha)
- IL1B (interleukin 1 beta)
- LEP (leptin)
- NOS1AP (nitric oxide synthase 1 adaptor protein)
- POR (cytochrome p450 oxidoreductase)
- SNCA (synuclein alpha)
- ZDHHC21 (zDHHC palmitoyltransferase 21)

Link: http://amigo.geneontology.org/amigo/term/GO_0032768
